Organism: Schizosaccharomyces pombe
Source: Gene Ontology annotations
Aspect: biological process
Evidence codes: IEA electronic annotation

Genes annotated directly (1):
- gwt1 (glucosaminyl-phosphotidylinositol O-acyltransferase): involved in, IEA

Further genes annotated to more specific terms (30):
gpi14 gpi12 its8 gpi18 gab1 gpi8 pga1 ted1 SPOM_SPCC1450.15 aur1 gpi2 gpi15 SPOM_SPAC630.12 gup1 pbn1 gaa1 pga3 cwh43 SPOM_SPAC227.19C arv1 gpi3 gpi17 gpi13 dpm3 gpi7
gpi1 mug84 gpi10 smp3 gpi16

GO term: GPI anchor metabolic process
The chemical reactions and pathways involving glycosylphosphatidylinositol anchors, molecular mechanisms for attaching membrane proteins to the lipid bilayer of cell membranes. Structurally they consist of a molecule of phosphatidylinositol to which is linked, via the C-6 hydroxyl of the inositol, a carbohydrate chain. This chain is in turn linked to the protein through an ethanolamine phosphate group, the amino group of which is in amide linkage with the C-terminal carboxyl of the protein chain, the phosphate group being esterified to the C-6 hydroxyl of the terminal mannose of the core carbohydrate chain.
Identifier: GO:0006505
Synonyms: glycosylphosphatidylinositol metabolic process; glycosylphosphatidylinositol metabolism; GPI anchor metabolism
Parent terms: is a glycerophospholipid metabolic process; is a glycolipid metabolic process
Child terms with annotated genes: GPI anchor biosynthetic process (30); mannosyl diphosphorylinositol ceramide metabolic process (1)
